OTU domain containing (OTU)
Homo sapiens, HGNC gene groups

References: PMID:23827681.

Identifier: HGNC group 669
Parent terms: subgroup of Deubiquinating enzymes

Members (17):
OTUD4 ALG13 OTUD3 ZRANB1 OTUB1 OTUD7A OTUD5 OTUD1 OTULINL YOD1 OTUD6A VCPIP1 OTUD7B OTULIN TNFAIP3 OTUD6B OTUB2
